microRNA set: BNIP1
Species: Homo sapiens
Database: miEAA, NPInter mature

microRNAs (7):
- hsa-miR-130b-3p
- hsa-miR-138-1-3p
- hsa-miR-218-1-3p
- hsa-miR-3151-5p
- hsa-miR-509-3p
- hsa-miR-760
- hsa-miR-892a
